# WDR5

Organism: Homo sapiens
Source: miEAA, TransmiR Transcription factors precursor

microRNAs (791):
hsa-let-7f-2 hsa-let-7g hsa-let-7i hsa-mir-101-1 hsa-mir-101-2 hsa-mir-10392 hsa-mir-10393 hsa-mir-10394 hsa-mir-10395 hsa-mir-10396a hsa-mir-10397 hsa-mir-10399 hsa-mir-103a-1 hsa-mir-103a-2 hsa-mir-10400 hsa-mir-10522 hsa-mir-10523 hsa-mir-106b hsa-mir-107 hsa-mir-1178 hsa-mir-1180 hsa-mir-1181 hsa-mir-1182 hsa-mir-1183 hsa-mir-1184-1
hsa-mir-1184-2 hsa-mir-1200 hsa-mir-1204 hsa-mir-1205 hsa-mir-1206 hsa-mir-1207 hsa-mir-12114 hsa-mir-12115 hsa-mir-12116 hsa-mir-12119 hsa-mir-12122 hsa-mir-12127 hsa-mir-12129 hsa-mir-12130 hsa-mir-12132 hsa-mir-12133 hsa-mir-12135 hsa-mir-12136 hsa-mir-1225 hsa-mir-1227 hsa-mir-1229 hsa-mir-1231 hsa-mir-1233-1 hsa-mir-1233-2 hsa-mir-1234
hsa-mir-1238 hsa-mir-1243 hsa-mir-1244-1 hsa-mir-1248 hsa-mir-1249 hsa-mir-1252 hsa-mir-1255a hsa-mir-1255b-2 hsa-mir-1256 hsa-mir-1258 hsa-mir-1262 hsa-mir-1266 hsa-mir-1267 hsa-mir-1268b hsa-mir-1271 hsa-mir-1273c hsa-mir-1276 hsa-mir-1278 hsa-mir-128-2 hsa-mir-1281 hsa-mir-1284 hsa-mir-1285-1 hsa-mir-1287 hsa-mir-1288 hsa-mir-1289-1
hsa-mir-1290 hsa-mir-1291 hsa-mir-1292 hsa-mir-1293 hsa-mir-1294 hsa-mir-1296 hsa-mir-1302-10 hsa-mir-1302-11 hsa-mir-1302-2 hsa-mir-1302-3 hsa-mir-1302-4 hsa-mir-1302-9 hsa-mir-1303 hsa-mir-1304 hsa-mir-1306 hsa-mir-1307 hsa-mir-130b hsa-mir-1322 hsa-mir-1343 hsa-mir-140 hsa-mir-1469 hsa-mir-146b hsa-mir-148a hsa-mir-148b hsa-mir-151a
hsa-mir-1537 hsa-mir-1538 hsa-mir-1539 hsa-mir-15a hsa-mir-15b hsa-mir-16-1 hsa-mir-16-2 hsa-mir-17 hsa-mir-1825 hsa-mir-1843 hsa-mir-186 hsa-mir-18a hsa-mir-1908 hsa-mir-1909 hsa-mir-191 hsa-mir-1913 hsa-mir-1914 hsa-mir-193a hsa-mir-1976 hsa-mir-198 hsa-mir-19a hsa-mir-19b-1 hsa-mir-20a hsa-mir-21 hsa-mir-210
hsa-mir-2110 hsa-mir-2116 hsa-mir-218-1 hsa-mir-219a-1 hsa-mir-221 hsa-mir-222 hsa-mir-224 hsa-mir-2276 hsa-mir-2277 hsa-mir-2278 hsa-mir-2355 hsa-mir-23b hsa-mir-23c hsa-mir-24-1 hsa-mir-2467 hsa-mir-25 hsa-mir-26a-1 hsa-mir-26b hsa-mir-27b hsa-mir-28 hsa-mir-2909 hsa-mir-301a hsa-mir-301b hsa-mir-3064 hsa-mir-3085
hsa-mir-30c-1 hsa-mir-30e hsa-mir-31 hsa-mir-3115 hsa-mir-3116-1 hsa-mir-3120 hsa-mir-3121 hsa-mir-3122 hsa-mir-3125 hsa-mir-3126 hsa-mir-3127 hsa-mir-3130-2 hsa-mir-3133 hsa-mir-3134 hsa-mir-3136 hsa-mir-3137 hsa-mir-3138 hsa-mir-3140 hsa-mir-3143 hsa-mir-3145 hsa-mir-3146 hsa-mir-3150a hsa-mir-3153 hsa-mir-3155a hsa-mir-3157
hsa-mir-3158-1 hsa-mir-3160-1 hsa-mir-3161 hsa-mir-3162 hsa-mir-3163 hsa-mir-3164 hsa-mir-3165 hsa-mir-3166 hsa-mir-3170 hsa-mir-3173 hsa-mir-3175 hsa-mir-3177 hsa-mir-3180-1 hsa-mir-3180-2 hsa-mir-3180-3 hsa-mir-3180-4 hsa-mir-3180-5 hsa-mir-3181 hsa-mir-3184 hsa-mir-3188 hsa-mir-3190 hsa-mir-3191 hsa-mir-3192 hsa-mir-3193 hsa-mir-3198-2
hsa-mir-3199-2 hsa-mir-32 hsa-mir-3202-1 hsa-mir-320a hsa-mir-320b-1 hsa-mir-320b-2 hsa-mir-324 hsa-mir-326 hsa-mir-339 hsa-mir-33a hsa-mir-33b hsa-mir-340 hsa-mir-342 hsa-mir-345 hsa-mir-346 hsa-mir-34a hsa-mir-3605 hsa-mir-3609 hsa-mir-3610 hsa-mir-3611 hsa-mir-3613 hsa-mir-3614 hsa-mir-3615 hsa-mir-3616 hsa-mir-3618
hsa-mir-3620 hsa-mir-3648-2 hsa-mir-3649 hsa-mir-3650 hsa-mir-3651 hsa-mir-3652 hsa-mir-3654 hsa-mir-3655 hsa-mir-3657 hsa-mir-3658 hsa-mir-3661 hsa-mir-3662 hsa-mir-3665 hsa-mir-3666 hsa-mir-3671 hsa-mir-3677 hsa-mir-3678 hsa-mir-3680-1 hsa-mir-3680-2 hsa-mir-3684 hsa-mir-3688-2 hsa-mir-3691 hsa-mir-3692 hsa-mir-374a hsa-mir-374b
hsa-mir-378a hsa-mir-378d-2 hsa-mir-378j hsa-mir-3909 hsa-mir-3912 hsa-mir-3913-1 hsa-mir-3913-2 hsa-mir-3917 hsa-mir-3922 hsa-mir-3926-1 hsa-mir-3928 hsa-mir-3936 hsa-mir-3939 hsa-mir-3940 hsa-mir-3941 hsa-mir-3942 hsa-mir-3944 hsa-mir-3973 hsa-mir-421 hsa-mir-423 hsa-mir-424 hsa-mir-425 hsa-mir-4256 hsa-mir-4257 hsa-mir-4258
hsa-mir-4263 hsa-mir-4285 hsa-mir-4292 hsa-mir-4295 hsa-mir-4296 hsa-mir-4297 hsa-mir-4306 hsa-mir-4308 hsa-mir-4315-1 hsa-mir-4315-2 hsa-mir-4317 hsa-mir-4322 hsa-mir-4326 hsa-mir-4422 hsa-mir-4427 hsa-mir-4428 hsa-mir-4434 hsa-mir-4438 hsa-mir-4440 hsa-mir-4441 hsa-mir-4442 hsa-mir-4444-1 hsa-mir-4446 hsa-mir-4448 hsa-mir-4449
hsa-mir-4451 hsa-mir-4453 hsa-mir-4458 hsa-mir-4466 hsa-mir-4467 hsa-mir-4469 hsa-mir-4470 hsa-mir-4479 hsa-mir-4480 hsa-mir-4482 hsa-mir-4485 hsa-mir-4498 hsa-mir-4499 hsa-mir-449a hsa-mir-449b hsa-mir-449c hsa-mir-4501 hsa-mir-4503 hsa-mir-4504 hsa-mir-4511 hsa-mir-4512 hsa-mir-4514 hsa-mir-4515 hsa-mir-4517 hsa-mir-4519
hsa-mir-452 hsa-mir-4520-2 hsa-mir-4522 hsa-mir-4523 hsa-mir-4525 hsa-mir-4534 hsa-mir-454 hsa-mir-4633 hsa-mir-4634 hsa-mir-4635 hsa-mir-4637 hsa-mir-4639 hsa-mir-4642 hsa-mir-4644 hsa-mir-4646 hsa-mir-4647 hsa-mir-4648 hsa-mir-4651 hsa-mir-4653 hsa-mir-4654 hsa-mir-4655 hsa-mir-4657 hsa-mir-4659a hsa-mir-4660 hsa-mir-4666a
hsa-mir-4667 hsa-mir-4668 hsa-mir-4669 hsa-mir-4671 hsa-mir-4672 hsa-mir-4673 hsa-mir-4674 hsa-mir-4676 hsa-mir-4677 hsa-mir-4680 hsa-mir-4681 hsa-mir-4683 hsa-mir-4684 hsa-mir-4685 hsa-mir-4687 hsa-mir-4688 hsa-mir-4695 hsa-mir-4700 hsa-mir-4706 hsa-mir-4707 hsa-mir-4709 hsa-mir-4710 hsa-mir-4712 hsa-mir-4714 hsa-mir-4716
hsa-mir-4722 hsa-mir-4723 hsa-mir-4724 hsa-mir-4726 hsa-mir-4727 hsa-mir-4728 hsa-mir-4729 hsa-mir-4731 hsa-mir-4733 hsa-mir-4734 hsa-mir-4735 hsa-mir-4738 hsa-mir-4741 hsa-mir-4742 hsa-mir-4744 hsa-mir-4745 hsa-mir-4747 hsa-mir-4748 hsa-mir-4749 hsa-mir-4751 hsa-mir-4753 hsa-mir-4754 hsa-mir-4755 hsa-mir-4757 hsa-mir-4761
hsa-mir-4762 hsa-mir-4764 hsa-mir-4765 hsa-mir-4766 hsa-mir-4767 hsa-mir-4769 hsa-mir-4771-2 hsa-mir-4774 hsa-mir-4775 hsa-mir-4777 hsa-mir-4779 hsa-mir-4781 hsa-mir-4782 hsa-mir-4784 hsa-mir-4785 hsa-mir-4786 hsa-mir-4787 hsa-mir-4793 hsa-mir-4794 hsa-mir-4795 hsa-mir-4796 hsa-mir-4797 hsa-mir-4799 hsa-mir-4800 hsa-mir-4802
hsa-mir-4803 hsa-mir-4804 hsa-mir-484 hsa-mir-486-1 hsa-mir-488 hsa-mir-491 hsa-mir-499a hsa-mir-5001 hsa-mir-5003 hsa-mir-5004 hsa-mir-5006 hsa-mir-5008 hsa-mir-5009 hsa-mir-5010 hsa-mir-503 hsa-mir-5047 hsa-mir-5087 hsa-mir-5088 hsa-mir-5090 hsa-mir-5091 hsa-mir-5094 hsa-mir-5187 hsa-mir-5188 hsa-mir-5189 hsa-mir-5191
hsa-mir-5192 hsa-mir-544b hsa-mir-545 hsa-mir-548aa-2 hsa-mir-548ac hsa-mir-548al hsa-mir-548am hsa-mir-548an hsa-mir-548aq hsa-mir-548ar hsa-mir-548as hsa-mir-548at hsa-mir-548aw hsa-mir-548b hsa-mir-548c hsa-mir-548d-1 hsa-mir-548e hsa-mir-548f-1 hsa-mir-548h-3 hsa-mir-548j hsa-mir-548k hsa-mir-548l hsa-mir-548n hsa-mir-548o-2 hsa-mir-548s
hsa-mir-548u hsa-mir-548v hsa-mir-550a-1 hsa-mir-550a-2 hsa-mir-550a-3 hsa-mir-551b hsa-mir-553 hsa-mir-554 hsa-mir-555 hsa-mir-556 hsa-mir-5572 hsa-mir-558 hsa-mir-5581 hsa-mir-5582 hsa-mir-5585 hsa-mir-5586 hsa-mir-5588 hsa-mir-559 hsa-mir-561 hsa-mir-562 hsa-mir-564 hsa-mir-567 hsa-mir-568 hsa-mir-5682 hsa-mir-5687
hsa-mir-5690 hsa-mir-5692c-2 hsa-mir-5695 hsa-mir-5696 hsa-mir-5697 hsa-mir-5703 hsa-mir-5706 hsa-mir-572 hsa-mir-574 hsa-mir-576 hsa-mir-577 hsa-mir-578 hsa-mir-579 hsa-mir-580 hsa-mir-581 hsa-mir-582 hsa-mir-583 hsa-mir-586 hsa-mir-589 hsa-mir-590 hsa-mir-591 hsa-mir-592 hsa-mir-593 hsa-mir-597 hsa-mir-598
hsa-mir-601 hsa-mir-603 hsa-mir-604 hsa-mir-605 hsa-mir-607 hsa-mir-6070 hsa-mir-6075 hsa-mir-6077 hsa-mir-6079 hsa-mir-6081 hsa-mir-6089-2 hsa-mir-609 hsa-mir-6090 hsa-mir-611 hsa-mir-612 hsa-mir-6125 hsa-mir-613 hsa-mir-6132 hsa-mir-6133 hsa-mir-614 hsa-mir-616 hsa-mir-617 hsa-mir-618 hsa-mir-619 hsa-mir-620
hsa-mir-621 hsa-mir-623 hsa-mir-624 hsa-mir-625 hsa-mir-626 hsa-mir-627 hsa-mir-628 hsa-mir-629 hsa-mir-630 hsa-mir-632 hsa-mir-634 hsa-mir-636 hsa-mir-637 hsa-mir-638 hsa-mir-639 hsa-mir-640 hsa-mir-641 hsa-mir-644a hsa-mir-647 hsa-mir-648 hsa-mir-6501 hsa-mir-6504 hsa-mir-6505 hsa-mir-6506 hsa-mir-6508
hsa-mir-6509 hsa-mir-6511a-1 hsa-mir-6511b-1 hsa-mir-6512 hsa-mir-6513 hsa-mir-6514 hsa-mir-6515 hsa-mir-6516 hsa-mir-6529 hsa-mir-658 hsa-mir-659 hsa-mir-663a hsa-mir-664a hsa-mir-664b hsa-mir-671 hsa-mir-6717 hsa-mir-6719 hsa-mir-6720 hsa-mir-6721 hsa-mir-6726 hsa-mir-6727 hsa-mir-6728 hsa-mir-6729 hsa-mir-6730 hsa-mir-6732
hsa-mir-6733 hsa-mir-6734 hsa-mir-6735 hsa-mir-6736 hsa-mir-6737 hsa-mir-6738 hsa-mir-6739 hsa-mir-6740 hsa-mir-6741 hsa-mir-6743 hsa-mir-6745 hsa-mir-6747 hsa-mir-6748 hsa-mir-6749 hsa-mir-6750 hsa-mir-6751 hsa-mir-6752 hsa-mir-6754 hsa-mir-6755 hsa-mir-6758 hsa-mir-6759 hsa-mir-676 hsa-mir-6761 hsa-mir-6762 hsa-mir-6764
hsa-mir-6766 hsa-mir-6767 hsa-mir-6768 hsa-mir-6769a hsa-mir-6770-1 hsa-mir-6770-3 hsa-mir-6772 hsa-mir-6773 hsa-mir-6775 hsa-mir-6776 hsa-mir-6777 hsa-mir-6778 hsa-mir-6779 hsa-mir-6780a hsa-mir-6780b hsa-mir-6781 hsa-mir-6782 hsa-mir-6783 hsa-mir-6784 hsa-mir-6785 hsa-mir-6788 hsa-mir-6789 hsa-mir-6793 hsa-mir-6796 hsa-mir-6797
hsa-mir-6798 hsa-mir-6800 hsa-mir-6801 hsa-mir-6802 hsa-mir-6803 hsa-mir-6804 hsa-mir-6805 hsa-mir-6806 hsa-mir-6807 hsa-mir-6810 hsa-mir-6812 hsa-mir-6814 hsa-mir-6815 hsa-mir-6816 hsa-mir-6817 hsa-mir-6818 hsa-mir-6819 hsa-mir-6820 hsa-mir-6821 hsa-mir-6824 hsa-mir-6825 hsa-mir-6826 hsa-mir-6827 hsa-mir-6830 hsa-mir-6831
hsa-mir-6832 hsa-mir-6833 hsa-mir-6835 hsa-mir-6836 hsa-mir-6837 hsa-mir-6838 hsa-mir-6839 hsa-mir-6840 hsa-mir-6841 hsa-mir-6842 hsa-mir-6843 hsa-mir-6844 hsa-mir-6845 hsa-mir-6846 hsa-mir-6847 hsa-mir-6848 hsa-mir-6849 hsa-mir-6850 hsa-mir-6852 hsa-mir-6853 hsa-mir-6854 hsa-mir-6855 hsa-mir-6856 hsa-mir-6857 hsa-mir-6858
hsa-mir-6859-1 hsa-mir-6859-3 hsa-mir-6861 hsa-mir-6862-1 hsa-mir-6862-2 hsa-mir-6864 hsa-mir-6865 hsa-mir-6866 hsa-mir-6868 hsa-mir-6869 hsa-mir-6874 hsa-mir-6875 hsa-mir-6876 hsa-mir-6877 hsa-mir-6878 hsa-mir-6879 hsa-mir-6881 hsa-mir-6882 hsa-mir-6883 hsa-mir-6886 hsa-mir-6888 hsa-mir-6889 hsa-mir-6890 hsa-mir-6891 hsa-mir-6892
hsa-mir-6893 hsa-mir-6894 hsa-mir-6895 hsa-mir-7-1 hsa-mir-7106 hsa-mir-7107 hsa-mir-7108 hsa-mir-7109 hsa-mir-7110 hsa-mir-7111 hsa-mir-7112 hsa-mir-7114 hsa-mir-7150 hsa-mir-7156 hsa-mir-7157 hsa-mir-7160 hsa-mir-744 hsa-mir-760 hsa-mir-761 hsa-mir-762 hsa-mir-765 hsa-mir-7704 hsa-mir-7705 hsa-mir-7706 hsa-mir-7844
hsa-mir-7845 hsa-mir-7851 hsa-mir-7854 hsa-mir-7856 hsa-mir-7974 hsa-mir-7976 hsa-mir-8055 hsa-mir-8057 hsa-mir-8064 hsa-mir-8066 hsa-mir-8072 hsa-mir-8073 hsa-mir-8075 hsa-mir-8077 hsa-mir-8078 hsa-mir-8082 hsa-mir-8086 hsa-mir-8089 hsa-mir-873 hsa-mir-876 hsa-mir-877 hsa-mir-9-1 hsa-mir-9-2 hsa-mir-922 hsa-mir-92a-1
hsa-mir-92b hsa-mir-93 hsa-mir-933 hsa-mir-935 hsa-mir-937 hsa-mir-938 hsa-mir-939 hsa-mir-940 hsa-mir-942 hsa-mir-943 hsa-mir-95 hsa-mir-9718 hsa-mir-98 hsa-mir-9851 hsa-mir-9898 hsa-mir-9899
